Organism: Gallus gallus
Source: Gene Ontology annotations
Aspect: molecular function
Evidence codes: IBA biological aspect of ancestor; IEA electronic annotation

Genes annotated directly (3):
- ABCB9 (ATP binding cassette subfamily B member 9): enables, IEA
- ABCB10 (ATP binding cassette subfamily B member 10): enables, IBA
- TAP2 (transporter 2, ATP binding cassette subfamily B member, MHCB region): enables, IBA

GO term: ABC-type oligopeptide transporter activity
Catalysis of the reaction: ATP + H2O + oligopeptide(out) = ADP + phosphate + oligopeptide(in).
Identifier: GO:0015421
Synonyms: ABC-type oligopeptide transporter; ATP-dependent oligopeptide transmembrane transporter activity
Parent terms: is a oligopeptide transmembrane transporter activity; is a ABC-type transporter activity
